Relations of Homo sapiens CITED1 in curated interaction databases, through Pathway Commons

CITED1 interacts with ATF2 (BIND/IntAct) [PMID 10327051, 15546613]; AURKA (BioGRID) [PMID 33961781]; BDH2 (BioGRID) [PMID 33961781]; BRD4 (IntAct) [PMID 10982355]; CASP6 (IntAct) [PMID 32814053]; CCK (IntAct) [PMID 32814053]; CCNA2 (BioGRID) [PMID 33961781]; CDK2 (BioGRID) [PMID 33961781]; CREBBP (BioGRID/HPRD) [PMID 10722728, 33961781]; CTCF (BIND) [PMID 15669143]; CTNNB1 (BioGRID) [PMID 15843474]; E2F1 (BIND) [PMID 11799066, 11799067]; E2F2 (BIND) [PMID 11799066]; E2F3 (BIND) [PMID 11799066]; E2F4 (BIND) [PMID 11799066, 11799067, 15525513, 15782160]; EGLN1 (BioGRID) [PMID 33961781]; EP300 (BioGRID/HPRD) [PMID 10722728, 16864582, 33961781]; EPM2AIP1 (BioGRID) [PMID 33961781]; ESR1 (IntAct/BioGRID/HPRD) [PMID 11581164]; FCGRT (BioGRID) [PMID 33961781]; FKBP1A (IntAct) [PMID 32814053]; H3-3A (BIND) [PMID 15669143]; H3-3B (BIND) [PMID 15669143]; HSPA8 (BioGRID/HPRD) [PMID 10722728]; IRF3 (BIND) [PMID 9488451].
CITED1 interacts with JUN (BIND/IntAct) [PMID 10327051, 15546613]; LAMP2 (IntAct) [PMID 32814053]; LNX1 (BioGRID) [PMID 22889411]; MGME1 (BioGRID) [PMID 33961781]; MYO9B (BioGRID) [PMID 33961781]; POLR2A (BIND) [PMID 15899964]; RAD21 (BioGRID) [PMID 33961781]; RB1 (BioGRID) [PMID 33961781]; RBL1 (BIND/BioGRID) [PMID 11799066, 33961781]; RBL2 (BIND/BioGRID) [PMID 11799066, 15525513, 33961781]; RLIM (BioGRID) [PMID 33961781]; SETX (BioGRID) [PMID 33961781]; SMAD4 (BioGRID/HPRD) [PMID 9707553]; SMC1A (BioGRID) [PMID 33961781]; SMC3 (BioGRID) [PMID 33961781]; STAG1 (BioGRID) [PMID 33961781]; STAG2 (BioGRID) [PMID 33961781]; STK36 (BioGRID) [PMID 33961781]; TAF1 (BIND) [PMID 15899964]; TCEAL1 (BioGRID) [PMID 33961781]; TFAP2B (BioGRID) [PMID 11744733]; TFAP2C (HPRD) [PMID 11744733]; TP53 (IntAct) [PMID 20227041]; UBB (BioGRID) [PMID 33961781]; USP11 (BioGRID) [PMID 33961781].
CITED1 interacts with VPS26A (BioGRID) [PMID 33961781]; VPS35 (BioGRID) [PMID 33961781].
CITED1 is in a complex with APEX1 (CORUM) [PMID 15735682]; HIF1A (CORUM) [PMID 15735682]; IRF3 (CORUM) [PMID 16154084]; STAT3 (CORUM) [PMID 15735682].